Organism: Homo sapiens
Source: ChEA3 tissue library, muscle
Content: genes co-expressed with the factor in samples of this tissue

Co-expressed genes (300):
HERC1, SPPL2A, CLASP1, CEP350, USP24, AKAP9, NEB, N4BP2L2, ATP8A1, KIF1B, PRKAA2, PCM1, B3GALNT2, VPS13A, CH17-472G23.4, KLHL24, DMD, PTPN4, DDI2, ROCK2, RALGAPA1, BRD10, GREB1L, MED13, SSH2,
UBR2, TMEM131L, UBN2, CMYA5, ZBTB20, RMND5A, ANO5, VPS13D, HECTD1, ZC3H6, ESR1, PYGO1, USP13, FBXW7, RIF1, AC096949.1, PDE4DIP, SP4, JAK2, ZBTB44, PATJ, TCP11L2, MYPN, TNKS2, SLCO5A1,
RALGAPA2, KANSL1L, BICRAL, SLC8A3, NR3C2, USP54, WDR7, SOX6, RNF115, CEP85L, LNPEP, CDKAL1, AKAP6, TDRD3, FILIP1L, SALL4P7, PPP1R3A, UBE3A, TATDN2P3, PCMTD1, RP11-259P15.4, ABCA5, PPP2R3A, CCDC39, ANKAR,
RP11-18B3.2, KCNJ2, CLASP2, ASH1L, DYRK1A, KLHL31, PPM1L, AC013461.1, TSPYL6, UNC13B, ELF2, MBNL1, SIM1, SLC16A10, VWA8, FHIP1A, ATP8A2P2, NEK10, TTN, PLCL2, USP47, BEST3, RP11-18B3.3, NR1D2, PCDHGB8P,
DENND2C, UBR3, PIAS2, ADAM20, CLIP1, NEU3, ZNF780B, FSD1L, ATG2B, EGF, KCNRG, KMT2C, TXLNB, GPATCH2L, NHLRC2, ELK4, LIMCH1, TUT4, GIGYF2, FANCC, PPARGC1B, PKD2L2, KALRN, SAR1B, IKZF2,
USP15, SRMP2, ZNF91, PTPRQ, SIX4, HIPK3, GCFC2, KPNA4, SNX13, NRAP, RP11-213G2.3, ABCC9, PPM1A, AGBL1, ADRB2, SCAF8, HIVEP2, VPS13C, NPHP1, FGGY, TOGARAM1, ZNF33A, MTMR3, MDN1, SPATA31G1,
CXCR6, OTUD7B, AMY2B, TMEM14EP, STON2, VEZT, PDE7A, ZXDC, ZNF782, COL4A3, MYOM2, RP11-766F14.2, HELZ, KIAA1217, ZNF680, XIRP2, TMEM131, SOS2, ATG14, MTPAP, ZNF407, KIAA0232, ICE2, PCDHGA8, ZFX,
AMOTL1, RNF144B, RPS6KA3, ABCB4, ACOX1, VPS8, ZYG11B, NFIA, FRY, RASGRP3, GTF2IRD2, INO80D, PCDHGB9P, DPH6, CNOT4, F8, RORA, SETBP1, FBXO40, ADCY2, REV1, MYO9A, ATOSA, ENAM, AFF1,
ZXDA, ITGAD, SMAD4, USO1, RBL1, XPO4, TULP4, EPC1, PPARA, RC3H1, MAP2K6, MAP4, GTF2IRD2B, HOOK3, EXOC6, CTD-2540L5.9, NRDE2, DPP8, PPP1R9A, ZNF573, MRPS30, RAB11FIP1P1, MED13L, MIA2, BRWD1,
TTC21B, FAM13C, PTGR3, ERBIN, CACNA2D1, APC, PSME4, YBX1P3, EPHB1, CCNL2P1, BMP2KL, FAM185A, SLC60A2, RICTOR, BLTP1, AOPEP, MKRN5P, ARHGAP10, CA3, ITIH6, LMOD2, HOMER2, ZNF808, USP25, FOXN3,
MYOM3, ZNF594, DAPK2, SVIL, LRRC30, TPM3, SMARCA2, FNIP1, RFX7, BAZ2B, HSPBAP1, NUDT13, SFMBT1, SLC7A2, ATF7IP, MTR, ZNF507, GANC, APPL1, PDE11A, ZFYVE26, ARK2N, SLC49A4, GOLGA4, EXOC4,
LRP1B, NAA25, EYA4, PCBD2, TBX15, PDLIM3, METTL25, RTTN, RBSN, LRRC37A2, LCOR, INSR, ECPAS, GPR18, PXDNL, PDSS1P1, ZNF17, AGTPBP1, ZFP3, GS1-410F4.5, AC013439.4, ZC3H12C, CECR2, MTUS1, FGD4

Transcription factor: USF3 (upstream transcription factor family member 3)
